Organism: Homo sapiens
Source: DIANA-TarBase v9

Targets supported by HITS-CLIP (251):
AFTPH, LMO7, MAP2, RSPO2, CNNM2, IPO7, KBTBD3, PGM2L1, KCND2, TEF, KRIT1, FCF1, ZKSCAN1, STAMBP, G3BP2, PHF3, FRY, NBR1, TPST1, NEGR1, PRRC2C, PRR14L, RCL1, RGPD3, KAT8,
LARP1, CAMSAP1, KDM3A, SRRM2, MINK1, KLHL2, AFF2, USP46, KLHL3, MYO18A, PCGF6, DDX10, CPNE2, PLPPR2, COG5, RICTOR, PRDX1, KIF1B, RLIG1, ZNF639, SLC71A1, COQ5, GAA, ATP2A2, GAP43,
KCNC2, KIAA0319, MAPK8, ZFHX4, RC3H1, PSMD2, MEF2C, FAM168B, ENSG00000255508, TMTC4, PGD, APPL2, NDFIP2, GGCX, CPB1, CSNK2A1, KIFAP3, ROBO1, ENSG00000249209, LDHB, NUFIP2, ENSG00000285854, TGFBR1, FBXO30, BTBD8,
TIMP2, PJA2, EIF5A2, USP19, SOX11, ASAP2, CTBP1, IRF2BP2, GRM1, CRIM1, AFF4, LASP1, FUBP1, SENP6, BIRC3, ATRN, ZBED1, NRCAM, ATF1, PSMB7, CSNK1A1, HSPD1, KLHDC2, QSER1, HIVEP2,
PDHB, EIF3D, DPYSL3, RYR2, TSC22D1, DOCK7, GIGYF2, ARPP19, GLS, MAP3K2, POMP, ETS2, DCHS1, UBE2Z, NBEA, REEP1, ENSG00000285542, ITGA4, DECR1, MATCAP2, MRTFB, CNOT9, RRBP1, ENSG00000283761, CNOT11,
SRRT, CTNNA2, UNC119B, ZBED8, FZD6, GATAD2B, GRIN2B, SMIM14, SETD5, PUM2, ELAPOR2, EPB41L1, ENSG00000289027, PALM2AKAP2, ANGEL1, DNMT3A, MYPOP, CDK17, SNX14, LPGAT1, RFX3, ZFAND5, MCTP1, QPRT, HIPK1,
IGF1R, BAZ1B, KIAA0825, CFAP20, CTDP1, INTS1, PIK3R1, CNOT1, CHGB, DDHD2, NUDCD2, RAP1A, PPP1CC, PPP1R12B, SPHKAP, SVEP1, TAOK1, EPHX2, KLF11, LIFR, LRRC7, ZBTB39, DPP4, PCDH9, MASP1,
TUBGCP6, SUPT6H, DDX6, PCF11, HOMER1, SF3A1, PIK3CA, PDE7A, FGF1, SLC12A4, ATP2B2, SLITRK5, AVL9, ENSG00000285953, CHD9, CLIP4, ARID3A, HNRNPL, COL18A1, PIAS1, ATP5PO, CLTC, SFXN1, ATXN7, INPP5D,
FRYL, KIF3A, NOVA1, PCLO, KLHL11, DCP2, EEF1G, DMXL2, LPCAT4, LHX2, CDK6, ESRRG, MTMR4, GABBR2, NPC1, DCLK1, NUCB2, CREBBP, SPRYD3, PRKCE, NPTX1, WAC, DDX3Y, PAG1, ATP6V0E1,
PAK2, WDR74, ZBED6, NPEPPS, CAMK2D, COL1A2, DNM3, ZNF780A, BRINP1, NOAZFP, FOXJ3, WDR25, TOP2B, AKAP12, MARCHF6, KIAA1549, PPM1A, PPP1R12A, ANKRD12, VCPIP1, KMT2A, TOR1AIP2, DYNC1LI1, NIFK, PAPOLA,
LSM14A

Targets supported by HITS-CLIP, PAR-CLIP (13):
KPNA5, EPHA7, PCBP1, MMD, TOB1, FSTL1, CERS2, MAP1B, PRKAR1A, ELAVL1, CDK5R1, PSMC4, SLC39A10

Targets supported by Luciferase Reporter Assay (3):
SOX9 TWIST1 ZEB1

Targets supported by PAR-CLIP (93):
RAB5B CTDSPL2 KHSRP PTCH2 CD164 SOX4 RTN4 GDE1 ZIC5 MTPAP SRSF2 MEPCE TPM3 PRRC2B MGME1 BACH2 GTPBP2 ITPRID2 COCH ITM2C TSC22D3 STRAP DDX5 ANP32E ZNF805
HSP90AA1 CITED2 RFC4 VGLL4 ZBTB21 ALG11 FGF13 VPS26C KLHL15 ARL5B FOXN2 UHMK1 BCL7A HNRNPU AP3S1 BCL11A WDR91 DDAH1 BMPR2 HDGF TUBB ATF2 DERL2 KDM2A HNRNPR
PSMD12 TRIM27 CBLL1 YY1 ATXN1 CAD MBD4 ZIC2 RHOA CBX5 SF3A3 USP15 ADAMTS4 CANX LENG8 TMPO PFN2 HOXA9 SMNDC1 KIFC1 PRPF38B PSMB2 CSDE1 AGO2 NAP1L1
TKT SET ZNF180 GRB2 RAD21 TSPAN3 PPP2R5E HIPK2 ZNF644 PDCD4 ZNF711 FBXO28 CDK1 CD2AP SHOC2 CALM2 RNF217 CALM1

microRNA: hsa-miR-539-5p
